regulation of fibroblast migration
Homo sapiens, miEAA, miRPathDB GO Biological process mature

microRNAs (18):
hsa-miR-138-5p, hsa-miR-625-3p, hsa-miR-378c, hsa-miR-3935, hsa-miR-378d, hsa-miR-378b, hsa-miR-378h, hsa-miR-29b-1-5p, hsa-miR-146a-5p, hsa-miR-1-3p, hsa-miR-422a, hsa-miR-378e, hsa-miR-96-5p, hsa-miR-378i, hsa-miR-378f, hsa-miR-21-5p, hsa-miR-365a-3p, hsa-miR-6503-3p
